Leukemia_Krige08_29genes
Homo sapiens, GeneSigDB

Table 2. Selected gene expression changes in HL-60 cells treated with 6 Amol/L CHR-2797 or deprived of extracellular amino acids

Tissue: Leukemia
Study organism: Human
Platform: affy_U133Plus2
Source paper: PMID 18701491, Table21

Genes (25):
- FYN (FYN proto-oncogene, Src family tyrosine kinase)
- SARS1 (seryl-tRNA synthetase 1)
- GADD45A (growth arrest and DNA damage inducible alpha)
- ASNS (asparagine synthetase (glutamine-hydrolyzing))
- CEBPB (CCAAT enhancer binding protein beta)
- CBS (cystathionine beta-synthase)
- MARS1 (methionyl-tRNA synthetase 1)
- CDKN1A (cyclin dependent kinase inhibitor 1A)
- ATF3 (activating transcription factor 3)
- CARS1 (cysteinyl-tRNA synthetase 1)
- SLC7A11 (solute carrier family 7 member 11)
- DDIT3 (DNA damage inducible transcript 3)
- CTH (cystathionine gamma-lyase)
- CLEC7A (C-type lectin domain containing 7A)
- CCNG2 (cyclin G2)
- WARS1 (tryptophanyl-tRNA synthetase 1)
- RETN (resistin)
- PPP1R15A (protein phosphatase 1 regulatory subunit 15A)
- ATF5 (activating transcription factor 5)
- SLC38A2 (solute carrier family 38 member 2)
- STC2 (stanniocalcin 2)
- SESN2 (sestrin 2)
- TRIB3 (tribbles pseudokinase 3)
- DDIT4 (DNA damage inducible transcript 4)
- PSAT1 (phosphoserine aminotransferase 1)
